# Pyridaben

Organism: Homo sapiens
Source: DSigDB
Evidence: PubChem bioassay activity

Targets (15):
- AR (androgen receptor): Potency 0.0109 uM; AR Potency (uM) 0.0136854 uM
- CHRM5 (cholinergic receptor muscarinic 5)
- CYP19A1 (cytochrome P450 family 19 subfamily A member 1): Potency 61.1306 uM
- ESR1 (estrogen receptor 1): Potency 0.0055 uM; ER Potency (uM) 0.0108707 uM; Potency 0.0109 uM; Ratio Potency (uM) 16.402 uM
- GALR3 (galanin receptor 3): IC50 0.00657 uM; IC50 0.02263 uM
- KCNQ1 (potassium voltage-gated channel subfamily Q member 1)
- NFE2L2 (NFE2 like bZIP transcription factor 2): Ratio Potency (uM) 0.0153553 uM; Potency 0.0969 uM; Potency 0.1458 uM
- NOD1 (nucleotide binding oligomerization domain containing 1)
- NOD2 (nucleotide binding oligomerization domain containing 2)
- NR2E3 (nuclear receptor subfamily 2 group E member 3)
- NR2F2 (nuclear receptor subfamily 2 group F member 2): IC50 0.03905 uM; IC50 0.06193 uM
- NR5A1 (nuclear receptor subfamily 5 group A member 1)
- NR5A2 (nuclear receptor subfamily 5 group A member 2)
- PPARG (peroxisome proliferator activated receptor gamma)
- TDP1 (tyrosyl-DNA phosphodiesterase 1): Potency 0.0326 uM; Potency 0.1636 uM
